# FOXN3 (forkhead box N3)

Organism: Homo sapiens
Source: ChEA3, ARCHS4 co-expression library
Content: the 300 genes whose expression follows the factor's most closely across public RNA-seq samples

Co-expressed genes (300):
CCDC69, UTRN, SYNE3, TNS1, KLF13, EP300, FHL1, SSH2, AFF1, ACACB, DOCK2, SORBS1, SCN4A, MYO18A, IKZF1, CHCHD2, AKAP13, RAPGEF1, WNK1, SLC12A6, NME1, DOCK8, PCNX1, FBXO40, SYNPO2,
CMYA5, OBSCN, ADIPOQ, MEF2D, ZNF106, EIF4EBP2, TBC1D2B, TGFBR2, KDM7A, GPD1, TXLNB, WIPF1, MBNL1, TTN, SMG1, RYR1, MYBPC1, LMOD1, PPP1R3A, DDX17, MYOT, LNPEP, CACNA1S, H6PD, AKNA,
CFLAR, TPI1, PBX2, NRAP, USP13, MYOM1, LMOD2, PYGM, FZD4, TXNIP, SYNM, SUN2, CASQ1, PDE7A, PSMB7, MED13L, LDB3, DOCK11, AOC3, PSMA7, MLLT6, EIF6, MYOM3, AMPD1, NEB,
MYOZ1, SP1, SVIL, PPTC7, STAT5B, TBC1D1, RCSD1, MDFIC, TACC1, ERAP1, SRL, EIF3I, JARID2, SH3D19, AHNAK, FLI1, ARHGEF6, PSMD8, KLHL31, CLIC5, CREBBP, COQ8A, KIF13A, CCT3, RUVBL2,
MARF1, ETS1, MYO18B, VPS13D, CCDC88C, COX6A1, COPZ1, BCL2, AQP7, MYOM2, PSMB1, NIN, HSPB6, NCKAP1L, TRIM71, FYCO1, HSD17B10, SMARCA2, SEMA3G, XIRP2, CIITA, NUDC, LPP, PGAM2, KDM2A,
CYTH1, SYNPO, KLHL41, DES, PRDX4, MACF1, ACTN2, MYBPC2, TNNI2, CCT6A, RPL3L, PALMD, SMTNL1, WDTC1, SRRM2, TLN1, HERC1, PPP1R12B, TCAP, ALPK3, ATM, NHSL2, LRRC30, STAC3, PFKFB1,
NSD1, DYNC2I2, EHBP1L1, TMT1A, ECM2, FAM53B, MYPN, RHOQ, EBNA1BP2, TRDN, SORL1, ANKRD23, KMT2D, SLN, CBL, STRN, SSPN, INPP5D, MYOZ3, TNNT3, YIF1A, MAP3K1, TBC1D4, MYLK2, AP2S1,
ENO3, GRK3, TRIM54, MYF6, PLCB2, CCT5, NHP2, PSMC3, MYH2, MYDGF, HIPK3, ARPC1A, TMOD4, SNRPB, JPH2, MCL1, SEMA4D, TOMM5, PIK3R1, SMYD1, GALE, MB, PDCD5, WDFY3, POLD2,
TNNC1, ARHGAP30, CHRDL1, APOL6, ASB2, TNFRSF12A, PRELID1, PDE4DIP, PSMB3, ATP2A1, MYL1, TNNC2, SMCR8, UNC45B, MPEG1, YPEL2, RBMS1, PSMA5, PNRC1, SYPL2, PTPRC, KLHL38, USP24, PLIN1, SEC13,
PTAR1, PLXDC2, HJV, NAXE, CCT7, RAN, FITM1, ELK4, LRP1, BLTP1, RHOC, ADH1B, RBL2, SKI, SH3BP2, DICER1, KAT6A, ADCY7, ZBTB44, IGF2R, TMC8, PDLIM3, STK10, IQSEC1, USF3,
SMAD4, PSMD2, SMCO1, PSMD14, EMB, CECR2, PPP1R3B, CCT2, PSMB5, TUBG1, LRRC39, OGFRL1, ADRM1, ACTN3, MAP3K3, DHRS7C, PHC1, DTYMK, MRPL28, NCOA2, DDI2, ENO1, UCP3, SMTNL2, CKM,
PARK7, UBR3, PHPT1, LIN28A, ANGPTL2, PSMB2, MYH7, PDE3B, CKMT2, ZNF592, PPIB, NME2, STAT6, PDCD6, SEC14L1, RASSF3, RERE, ITPR2, KDM3B, TMEM106C, MYADML2, BUD23, IRAK3, FOXO1, DYNLL1
